NOTO (notochord homeobox)
Homo sapiens, ChEA3 tissue library, skin

Content: genes co-expressed with the factor in samples of this tissue

Co-expressed genes (300):
SRARP, ATP1A4, TCF23, BCL2L15, KCNG4, ABHD1, RP11-270M14.1, CYP3A43, ZNF835, MTCO1P25, SLC28A2, AC009967.3, AC074019.2, ZNF843, IZUMO2, TMEM266, GP2, PDCD6IPP2, RHBG, CDH18, HAMP, TPTE2P2, AC016712.1, STMND1, FFAR4,
SLC26A8, DAND5, RP11-809N15.3, PRR27, CRX, ADRA1A, NYAP2, RPS6P20, SPIB, VSIG1, CIMIP5, HRH4, SLC36A3, RP11-124D2.7, AC110926.4, MEFV, CEACAM22P, PLA2G2C, RP11-566K19.12, NPFFR1, NLRP12, YWHAQP5, PDZD7, CTD-2521M24.4, ACTG1P9,
SLC12A3, AP006285.1, AP006285.2, CABP4, FRRS1L, ABCC6, TMPRSS11BNL, PDE4C, PSPN, SVOP, ADGRD2, SCIMP, TERB1, IZUMO1, LRRC36, CYP1A2, LILRA2, AC012454.4, FRMPD3, CFAP74, SCN3B, C2orf80, RP11-346I3.2, RP11-390M11.1, CTRC,
SWSAP1, DGKB, POLN, PNLIPRP1, RP11-586D19.1, LGSN, SMIM31, ZNF713, RP11-1016B18.1, WFDC8, MRPS17P1, MAST1, CATSPERG, DNAJC5B, RP11-310N16.1, MDS2, AC019109.1, ANKRD62, ASB18, NCMAP, IYD, ACSL6, CMB9-22P13.1, FCRL2, KCTD19,
SLC52A1, RHEX, HMGB1P8, PRND, PDILT, WNT9B, BEND2, CLNK, FBXW10, CTC-281F24.3, LINC03042, RP11-624J6.2, DOCK8-AS1, MORN3, RSPH10B2, RP11-804M7.1, MOBP, PRLHR, TLR10, NMUR1, MRLN, C5AR2, SYT5, MTND2P12, RP11-229P13.2,
OLA1P2, TMEM105, RP11-77H9.1, RP11-339B9.1, ACOXL, TBC1D27P, FCAR, FAM221B, CFAP97D1, TTC16, C2orf92, NMNAT1, NOS2P3, MYT1L, TMEM145, AC005281.1, F2RL3, CATIP, TMEM213, ZIM3, RP11-15G8.1, USHBP1, RP11-483G21.3, TLCD3B, OR51E2,
EXD1, AC005176.2, ZNF382, IL12RB1, RP11-153I24.5, SLIRP-OT1, PRSS40A, CHRNB4, VENTXP4, TMEM78, BRDT, RP11-791G16.2, RP11-617J18.1, FRMD1, CCDC198, CYP17A1, WDR97, PTGES3L, KCNK3, PADI4, RP5-1000K24.2, RP11-44F14.1, TVP23C, AGBL4, AL049794.1,
ACBD7, RP11-58E21.1, RP11-365F18.3, PCDHGA8, CTB-134H23.3, PRAM1, ZNF396, RPL21P135, RP3-499B10.3, KIF6, RP11-347C12.3, AGXT, PRR23C, PMCHL1, MKRN9P, DYDC1, HCAR1, ZNF554, GRM6, TMEM191C, C1orf167, VENTX, RP11-169L17.3, MTFMT, TMSB4XP4,
PTCHD1, GSTT4, TRIM73, ATP5F1EP2, GFI1B, PLEKHD1, AL354828.2, ZNF169, AL353898.1, SPATA31A7, RP11-209M4.1, APOC1P1, TBXA2R, ZNF556, TSLIG3C, CA5A, RP11-231P20.2, BNIP3P28, DIRAS2, WBP2NL, HSCB, ZNF785, AARD, SEC14L4, LY9,
NR5A2, SLC22A11, MISO1, CDC20B, CSTL1, FFAR2, AL365202.1, HMGB1P39, SNRPFP1, ELOCP33, ADAM29, DACT3, PDE6B, CCNB3P1, KCNC2, AC156455.2, KCNE1, FLT3LG, RP11-480I12.9, SLAMF6, CDH17, SIGLEC11, SV2C, RP11-2I17.1, DMC1,
MINAR2, LPO, GAPDHP72, AC063976.7, SLC13A5, LILRB1, ARL11, IAPP, CASP16P, ZBTB8B, AMD1P4, ANKS1B, ONECUT3, AC073065.3, CCDC62, GUSBP5, SULT2A1, LILRA6, RPS6KL1, SLC25A34, KLB, OPRM1, ZNF716, FAM153CP, PKD1L2,
MTND4P30, FAM9C, HAP1, PPP5D1P, IL23R, SAG, SLC36A2, COA8, NPAP1, MSANTD1, PCDH11Y, LIX1, WDR31, RPL12P38, ZNF969P, ST18, BNIP3P37, MYL10, CRTAM, ZIK1P1, RBM22P2, TMIGD2, NAP1L6P, RP11-266I3.1, KLHL26
